# negative regulation of ERBB signaling pathway

Organism: Homo sapiens
Source: Gene Ontology annotations
Aspect: biological process
Evidence codes: IEA electronic annotation; ISS sequence or structural similarity; TAS traceable author statement

Any process that stops, prevents or reduces the frequency, rate or extent of ERBB signaling pathway.

Genes annotated directly (3):
- LGMN (legumain): involved in, ISS; IEA
- PTPN12 (protein tyrosine phosphatase non-receptor type 12): involved in, TAS
- PTPN18 (protein tyrosine phosphatase non-receptor type 18): involved in, TAS

Further genes annotated to more specific terms (34):
ACP4, CBL, CBLB, CBLC, CHMP6, DAB2IP, DUSP3, EGFR, ERRFI1, GPRC5A, ITGA1, MIR133A1, MVP, NPPA, NUP62, PTPN2, PTPN3, PTPRJ, RAB7A, RNF115, RNF126, SH3GL2, SNX5, SNX6, SOCS4,
SOCS5, SPRY1, SPRY2, SPRY3, SPRY4, TSG101, VPS25, ZFYVE28, ZGPAT

Identifier: GO:1901185
Synonyms: down regulation of EGF receptor family signaling pathway; down regulation of ErbB signaling; down regulation of ERBB signaling pathway; down regulation of ERBB signalling pathway; down-regulation of EGF receptor family signaling pathway; down-regulation of ErbB signaling
Parent terms: is a negative regulation of signal transduction; is a regulation of ERBB signaling pathway
Regulates: negatively regulates ERBB signaling pathway
Child terms with annotated genes: negative regulation of epidermal growth factor receptor signaling pathway (33); negative regulation of ERBB4 signaling pathway (1)
